Relations of Homo sapiens RNF186 in curated interaction databases, through Pathway Commons

RNF186 interacts with BNIP1 (BioGRID) [PMID 23896122]; EPHB2 (BioGRID) [PMID 33280498]; EPHB3 (BioGRID) [PMID 33280498]; HIVEP1 (BioGRID) [PMID 32296183]; HNF1A (BIND) [PMID 14988562]; PBX3 (IntAct/BioGRID) [PMID 32296183]; SCAND1 (IntAct/BioGRID) [PMID 32296183]; SESN2 (BioGRID) [PMID 31586034]; TFRC (BioGRID) [PMID 33280498]; TOLLIP (BioGRID) [PMID 33280498]; TRIM21 (BioGRID) [PMID 33280498]; UBE2D2 (IntAct/BioGRID) [PMID 19690564]; UBE2H (IntAct/BioGRID) [PMID 19690564, 33280498].